GO term: symporter activity
Species: Danio rerio
Database: Gene Ontology annotations
Description: Enables the active transport of a solute across a membrane by a mechanism whereby two or more species are transported together in the same direction in a tightly coupled process not directly linked to a form of energy other than chemiosmotic energy.
Identifier: GO:0015293
Parent terms: is a secondary active transmembrane transporter activity
Child terms with annotated genes: solute:monoatomic cation symporter activity (77)
Aspect: molecular function
Evidence codes: IEA electronic annotation; ISS sequence or structural similarity

Genes annotated directly (3):
- mfsd2aa (MFSD2 lysolipid transporter A, lysophospholipid a): enables, IEA; ISS
- mfsd2ab (MFSD2 lysolipid transporter A, lysophospholipid b): enables, IEA; ISS
- slc46a1 (solute carrier family 46 member 1): enables, ISS

Genes annotated directly: enables, IEA (11):
- mfsd12a (major facilitator superfamily domain containing 12a)
- slc1a4 (solute carrier family 1 member 4)
- slc1a8b (solute carrier family 1 member 8b)
- slc1a9 (solute carrier family 1 member 9)
- mfsd2al2 (major facilitator superfamily domain containing 2a-like 2)
- slc1a6 (solute carrier family 1 member 6)
- mfsd2al1 (major facilitator superfamily domain containing 2a-like 1)
- slc1a8a (solute carrier family 1 member 8a)
- slc1a2b (solute carrier family 1 member 2b)
- mfsd12b (major facilitator superfamily domain containing 12b)
- mfsd2b (MFSD2 lysolipid transporter B, sphingolipid)

Further genes annotated to more specific terms (73):
- si:ch211-117c9.5 (si:ch211-117c9.5)
- si:ch211-132b12.2 (si:ch211-132b12.2)
- si:ch211-132b12.3 (si:ch211-132b12.3)
- si:ch211-132b12.6 (si:ch211-132b12.6)
- si:ch211-283g2.1 (si:ch211-283g2.1)
- slc10a1 (solute carrier family 10 member 1)
- slc10a4 (solute carrier family 10 member 4)
- slc12a1 (solute carrier family 12 member 1)
- slc12a10.1 (solute carrier family 12 member 10, tandem duplicate 1)
- slc12a10.2 (solute carrier family 12 member 10, tandem duplicate 2)
- slc12a10.3 (solute carrier family 12 member 10, tandem duplicate 3)
- slc12a2 (solute carrier family 12 member 2)
- slc12a2l (solute carrier family 12 member 2-like)
- slc12a3 (solute carrier family 12 member 3)
- slc12a4 (solute carrier family 12 member 4)
- slc12a5a (solute carrier family 12 member 5a)
- slc12a5b (solute carrier family 12 member 5b)
- slc12a6 (solute carrier family 12 member 6)
- slc12a7a (solute carrier family 12 member 7a)
- slc12a7b (solute carrier family 12 member 7b)
- slc12a8 (solute carrier family 12 member 8)
- slc12a9 (solute carrier family 12 member 9)
- slc13a1 (solute carrier family 13 member 1)
- slc13a4 (solute carrier family 13 member 4)
- slc13a5a (solute carrier family 13 member 5a)
- slc13a5b (solute carrier family 13 member 5b)
- slc15a2 (solute carrier family 15 member 2)
- slc16a3a (solute carrier family 16 member 3a)
- slc17a6a (solute carrier family 17 member 6a)
- slc17a6b (solute carrier family 17 member 6b)
- slc17a8 (solute carrier family 17 member 8)
- slc18a2 (solute carrier family 18 member 2)
- slc20a1a (solute carrier family 20 member 1a)
- slc20a1b (solute carrier family 20 member 1b)
- slc23a1 (solute carrier family 23 member 1)
- slc23a2 (solute carrier family 23 member 2)
- slc2a13b (solute carrier family 2 member 13b)
- slc34a1a (solute carrier family 34 member 1a)
- slc34a1b (solute carrier family 34 member 1b)
- slc34a2b (solute carrier family 34 member 2b)
- slc38a2 (solute carrier family 38 member 2)
- slc38a7 (solute carrier family 38 member 7)
- slc39a10 (solute carrier family 39 member 10)
- slc39a14 (solute carrier family 39 member 14)
- slc39a5 (solute carrier family 39 member 5)
- slc39a6 (solute carrier family 39 member 6)
- slc39a8 (solute carrier family 39 member 8)
- slc45a1 (solute carrier family 45 member 1)
- slc45a4b (solute carrier family 45 member 4b)
- slc4a4a (solute carrier family 4 member 4a)
- slc4a4b (solute carrier family 4 member 4b)
- slc4a7 (solute carrier family 4 member 7)
- slc5a10 (solute carrier family 5 member 10)
- slc5a12 (solute carrier family 5 member 12)
- slc5a3a (solute carrier family 5 member 3a)
- slc5a3b (solute carrier family 5 member 3b)
- slc5a5 (solute carrier family 5 member 5)
- slc5a6a (solute carrier family 5 member 6a)
- slc5a7b
- slc5a8l (solute carrier family 5 member 8, like)
- slc5a9 (solute carrier family 5 member 9)
- slc60a2b (solute carrier family 60 member 2b)
- slc6a14 (solute carrier family 6 member 14)
- slc6a15 (solute carrier family 6 member 15)
- slc6a1a (solute carrier family 6 member 1a)
- slc6a1l (solute carrier family 6 member 1, like)
- slc6a2 (solute carrier family 6 member 2)
- slc6a22.1 (solute carrier family 6 member 22, tandem duplicate 1)
- slc6a6a (solute carrier family 6 member 6a)
- slc6a6b (solute carrier family 6 member 6b)
- slc6a8 (solute carrier family 6 member 8)
- zgc:153039 (zgc:153039)
- zgc:158427 (zgc:158427)
